microRNA set: GGUGCCU
Species: Mus musculus
Database: miEAA, miRBase Seed family mature

microRNAs (1):
- mmu-miR-12202-5p
